Gene list: GOBP_NEGATIVE_REGULATION_OF_AMINE_METABOLIC_PROCESS
Species: Mus musculus
Database: MSigDB 2026.2.Mm, GO biological process
Description: negative regulation of amine metabolic process
Exact source: GO:0033239

Members (6):
- Comt (catechol-O-methyltransferase)
- Atp2b4 (ATPase, Ca++ transporting, plasma membrane 4)
- Nt5dc2 (5'-nucleotidase domain containing 2)
- Htr2c (5-hydroxytryptamine (serotonin) receptor 2C)
- Snca (synuclein, alpha)
- Itgam (integrin alpha M)
